microRNA set: phototransduction
Species: Mus musculus
Database: miEAA, miRPathDB GO Biological process mature

microRNAs (9):
mmu-miR-1191b-3p mmu-miR-1224-5p mmu-miR-130a-3p mmu-miR-130b-3p mmu-miR-301a-3p mmu-miR-3079-5p mmu-miR-34b-3p mmu-miR-466f-5p mmu-miR-7650-3p
